Organism: Rattus norvegicus
Source: Alliance of Genome Resources disease annotations
Evidence codes: IEA electronic annotation; IEP expression pattern

Associated genes (3):
- Enpp1 (ectonucleotide pyrophosphatase/phosphodiesterase 1): marker, IEP PMID:22659116
- Il6 (interleukin 6): marker via orthology, IEA based on IL6 (Hsa)
- Notch1 (notch receptor 1): implicated via orthology, IEA based on NOTCH1 (Hsa)

Disease: aortic valve disease 1
A bicuspid aortic valve disease that has material basis in heterozygous mutation in the NOTCH1 gene on chromosome 9q34.
Identifier: DOID:0080333
Synonyms: AOVD1
Parent terms: is a autosomal dominant disease; is a bicuspid aortic valve disease; is a congenital heart disease; is a Calcification of Aortic Valve
